Organism: Candidozyma auris
Source: Gene Ontology annotations
Aspect: biological process
Evidence codes: IEA electronic annotation

Genes annotated directly: acts upstream of or within, IEA (5):
B9J08_000954, CJI97_001230, CJI97_000973, CJI97_000119, B9J08_000114

GO term: fructose 2,6-bisphosphate metabolic process
The chemical reactions and pathways involving fructose 2,6-bisphosphate. The D enantiomer is an important regulator of the glycolytic and gluconeogenic pathways. It inhibits fructose 1,6-bisphosphatase and activates phosphofructokinase.
Identifier: GO:0006003
Synonyms: fructose 2,6-bisphosphate metabolism
Parent terms: is a organophosphate metabolic process; is a carbohydrate derivative metabolic process
